Gene set: decreased spleen germinal center size
Species: Mus musculus (genes given as human orthologs)
Database: Harmonizome dataset MPO Gene-Phenotype Associations
Description: reduced size of spleen secondary B follicles where rapid B-cell proliferation, somatic hypermutation, and selection for antigen binding occurs (Mammalian Phenotype Ontology, MP_0008484)
Link: http://www.informatics.jax.org/searches/Phat.cgi?id=MP:0008484
Set type: phenotype
Association: gene-phenotype associations from phenotyping studies of knockout mice
Measurement: association by various assays depending on phenotype

Genes (20):
- ABCC10 (ATP binding cassette subfamily C member 10)
- AHR (aryl hydrocarbon receptor)
- BCL3 (BCL3 transcription coactivator)
- BTK (Bruton tyrosine kinase)
- C3 (complement C3)
- C4A (complement C4A (Chido/Rodgers blood group))
- CD37 (CD37 molecule)
- CD40 (CD40 molecule)
- CD84 (CD84 molecule)
- CDH17 (cadherin 17)
- CR2 (complement C3d receptor 2)
- CXCL13 (C-X-C motif chemokine ligand 13)
- DOCK8 (dedicator of cytokinesis 8)
- ICOS (inducible T cell costimulator)
- ICOSLG (inducible T cell costimulator ligand)
- MIR155 (microRNA 155)
- SEMA4D (semaphorin 4D)
- TNF (tumor necrosis factor)
- TNFRSF11A (TNF receptor superfamily member 11a)
- TRIP10 (thyroid hormone receptor interactor 10)
